Organism: Drosophila melanogaster
Source: Gene Ontology annotations
Aspect: biological process
Evidence codes: IBA biological aspect of ancestor; IMP mutant phenotype

Genes annotated directly (16):
- bam (bag of marbles): involved in, IMP PMID:15927177
- BoYb (Brother of Yb): involved in, IBA
- Dcr-1 (Dicer-1): involved in, IMP PMID:15944714
- dpp (decapentaplegic): involved in, IMP PMID:15927177; IMP PMID:9695953
- fs(1)Yb (female sterile (1) Yb): involved in, IBA
- InR (Insulin-like receptor): involved in, IMP PMID:29549109
- Mad (Mothers against dpp): involved in, IMP PMID:9695953
- Med (Medea): involved in, IMP PMID:9695953
- msi (musashi): involved in, IMP PMID:16717192
- pie (pineapple eye): involved in, IMP PMID:25959206
- put (punt): involved in, IMP PMID:9695953
- Rab11 (Rab11): involved in, IMP PMID:18355804
- sax (saxophone): involved in, IMP PMID:9695953
- SoYb (Sister of Yb): involved in, IBA
- stwl (stonewall): involved in, IMP PMID:11940096
- tkv (thickveins): involved in, IMP PMID:9695953

Further genes annotated to more specific terms (25):
- ALiX (ALG-2 interacting protein X)
- Alms1a (Alstrom syndrome 1a)
- asp (abnormal spindle)
- aurB (aurora B)
- bgcn (benign gonial cell neoplasm)
- chico (chico)
- dally (division abnormally delayed)
- eff (effete)
- egg (eggless)
- eIF4A (eukaryotic translation initiation factor 4A)
- l(2)gd1 (lethal (2) giant discs 1)
- loqs (loquacious)
- mad2 (mad2)
- Mgtor (Megator)
- mir-278 (mir-278 stem loop)
- mir-7 (mir-7 stem loop)
- Mps1 (Monopolar spindle 1)
- pelo (pelota)
- piwi (P-element induced wimpy testis)
- shg (shotgun)
- shrb (shrub)
- Su(var)3-9 (Suppressor of variegation 3-9)
- tut (tumorous testis)
- twin (twin)
- wcd (wicked)

GO term: germ-line stem cell division
The self-renewing division of a germline stem cell to produce a daughter stem cell and a daughter germ cell, which will divide to form the gametes.
Identifier: GO:0042078
Synonyms: germ-line stem cell renewal
Parent terms: is a stem cell division; part of germ cell development
Child terms with annotated genes: germline stem cell asymmetric division (24); germline stem cell symmetric division (4)
